# protein-arginine omega-N asymmetric methyltransferase activity

Organism: Homo sapiens
Source: Gene Ontology annotations
Aspect: molecular function
Evidence codes: EXP inferred from experiment; IBA biological aspect of ancestor; IDA direct assay; IEA electronic annotation; IMP mutant phenotype; ISS sequence or structural similarity; TAS traceable author statement

Catalysis of the addition of a second methyl group to methylated peptidyl-arginine. Methylation is on the same terminal nitrogen (omega nitrogen) residue that was previously methylated, resulting in asymmetrical peptidyl-N(omega),N(omega)-dimethylated arginine residues.

Genes annotated directly (7):
- CARM1 (coactivator associated arginine methyltransferase 1): enables, EXP PMID:19405910; IEA; ISS
- METTL23 (methyltransferase 23, arginine): enables, IEA; ISS
- PRMT1 (protein arginine methyltransferase 1): enables, EXP PMID:11387442; EXP PMID:11448779; IDA (has input MRE11; part of positive regulation of double-strand break repair via homologous recombination) PMID:15741314; IDA (has input TP53BP1) PMID:16294045; 13 more
- PRMT2 (protein arginine methyltransferase 2): enables, IEA
- PRMT3 (protein arginine methyltransferase 3): enables, IEA
- PRMT6 (protein arginine methyltransferase 6): enables, IDA PMID:11724789; IDA PMID:16157300; IDA PMID:17898714; EXP PMID:18077460; 4 more
- PRMT8 (protein arginine methyltransferase 8): enables, IDA PMID:16051612; IDA PMID:17925405; IDA PMID:18320585; IEA; 1 more

Identifier: GO:0035242
Synonyms: protein arginine omega-N asymmetric methylase activity; protein arginine omega-N asymmetric methyltransferase activity
Parent terms: is a protein-arginine N-methyltransferase activity
